Set: HP_PALMOPLANTAR_KERATODERMA
Species: Homo sapiens
Database: MSigDB 2026.2.Hs, Human Phenotype Ontology
Description: Palmoplantar keratoderma. Abnormal thickening of the skin of the palms of the hands and the soles of the feet. [https://orcid.org/0000-0002-0736-9199]
Exact source: HP:0000982

Members (111):
- AAAS (aladin WD repeat nucleoporin)
- AAGAB (alpha and gamma adaptin binding protein)
- ABCA12 (ATP binding cassette subfamily A member 12)
- ACD (ACD shelterin complex subunit and telomerase recruitment factor)
- ALOX12B (arachidonate 12-lipoxygenase, 12R type)
- ALOXE3 (arachidonate epidermal lipoxygenase 3)
- AP1B1 (adaptor related protein complex 1 subunit beta 1)
- ASPRV1 (aspartic peptidase retroviral like 1)
- ATP2A2 (ATPase sarcoplasmic/endoplasmic reticulum Ca2+ transporting 2)
- BRAF (B-Raf proto-oncogene, serine/threonine kinase)
- CARD14 (caspase recruitment domain family member 14)
- CD28 (CD28 molecule)
- CERS3 (ceramide synthase 3)
- CFTR (CF transmembrane conductance regulator)
- COL14A1 (collagen type XIV alpha 1 chain)
- COL17A1 (collagen type XVII alpha 1 chain)
- COL7A1 (collagen type VII alpha 1 chain)
- CST6 (cystatin E/M)
- CSTA (cystatin A)
- CTC1 (CST telomere replication complex component 1)
- CTLA4 (cytotoxic T-lymphocyte associated protein 4)
- CTSC (cathepsin C)
- CYP4F22 (cytochrome P450 family 4 subfamily F member 22)
- DKC1 (dyskerin pseudouridine synthase 1)
- DSC2 (desmocollin 2)
- DSG1 (desmoglein 1)
- DSP (desmoplakin)
- ENPP1 (ectonucleotide pyrophosphatase/phosphodiesterase 1)
- FERMT1 (FERM domain containing kindlin 1)
- FGFR2 (fibroblast growth factor receptor 2)
- GJA1 (gap junction protein alpha 1)
- GJB2 (gap junction protein beta 2)
- GJB4 (gap junction protein beta 4)
- GJB6 (gap junction protein beta 6)
- GMPPA (GDP-mannose pyrophosphorylase A)
- GRHL2 (grainyhead like transcription factor 2)
- HPGD (15-hydroxyprostaglandin dehydrogenase)
- ITGB4 (integrin subunit beta 4)
- JUP (junction plakoglobin)
- KANK2 (KN motif and ankyrin repeat domains 2)
- KDSR (3-ketodihydrosphingosine reductase)
- KLK11 (kallikrein related peptidase 11)
- KRAS (KRas proto-oncogene, GTPase)
- KRT1 (keratin 1)
- KRT10 (keratin 10)
- KRT14 (keratin 14)
- KRT16 (keratin 16)
- KRT17 (keratin 17)
- KRT2 (keratin 2)
- KRT5 (keratin 5)
- KRT6A (keratin 6A)
- KRT6B (keratin 6B)
- KRT6C (keratin 6C)
- KRT83 (keratin 83)
- LAMA3 (laminin subunit alpha 3)
- LAMB3 (laminin subunit beta 3)
- LAMC2 (laminin subunit gamma 2)
- LIPN (lipase family member N)
- LORICRIN (loricrin cornified envelope precursor protein)
- LRP1 (LDL receptor related protein 1)
- LSS (lanosterol synthase)
- MAP2K1 (mitogen-activated protein kinase kinase 1)
- MAP2K2 (mitogen-activated protein kinase kinase 2)
- MBTPS2 (membrane bound transcription factor peptidase, site 2)
- MCOLN1 (mucolipin TRP cation channel 1)
- MMP1 (matrix metallopeptidase 1)
- MT-TS1 (mitochondrially encoded tRNA serine 1 (UCN))
- NHP2 (NHP2 ribonucleoprotein)
- NIPAL4 (NIPA like domain containing 4)
- NLRP1 (NLR family pyrin domain containing 1)
- NOP10 (NOP10 ribonucleoprotein)
- NPM1 (nucleophosmin 1)
- PARN (poly(A)-specific ribonuclease)
- PEPD (peptidase D)
- PERP (p53 apoptosis effector related to PMP22)
- PKP1 (plakophilin 1)
- PLEC (plectin)
- PNPLA1 (patatin like domain 1, omega-hydroxyceramide transacylase)
- POMP (proteasome maturation protein)
- PORCN (porcupine O-acyltransferase)
- PPP1R13L (protein phosphatase 1 regulatory subunit 13 like)
- PTEN (phosphatase and tensin homolog)
- RHBDF2 (rhomboid 5 homolog 2)
- RSPO1 (R-spondin 1)
- RTEL1 (regulator of telomere elongation helicase 1)
- SASH1 (SAM and SH3 domain containing 1)
- SAT1 (spermidine/spermine N1-acetyltransferase 1)
- SDR9C7 (short chain dehydrogenase/reductase family 9C member 7)
- SERPINB7 (serpin family B member 7)
- SLCO2A1 (solute carrier organic anion transporter family member 2A1)
- SLURP1 (secreted LY6/PLAUR domain containing 1)
- SMARCAD1 (SNF2 related chromatin remodeling ATPase with DExD box 1)
- SNAP29 (synaptosome associated protein 29)
- SRD5A3 (steroid 5 alpha-reductase 3)
- STS (steroid sulfatase)
- SULT2B1 (sulfotransferase family 2B member 1)
- TAT (tyrosine aminotransferase)
- TERC (telomerase RNA component)
- TERT (telomerase reverse transcriptase)
- TGM1 (transglutaminase 1)
- TINF2 (TERF1 interacting nuclear factor 2)
- TNFRSF1B (TNF receptor superfamily member 1B)
- TP63 (tumor protein p63)
- TRAPPC11 (trafficking protein particle complex subunit 11)
- TRPM4 (transient receptor potential cation channel subfamily M member 4)
- TRPV3 (transient receptor potential cation channel subfamily V member 3)
- TUFT1 (tuftelin 1)
- TYMS (thymidylate synthetase)
- USB1 (U6 snRNA biogenesis phosphodiesterase 1)
- WNT10A (Wnt family member 10A)
- WRAP53 (WD repeat containing antisense to TP53)
